Curated Gene Ontology annotations of one organism
Evidence codes: EXP inferred from experiment

3,4-dihydroxyphthalate decarboxylase activity (molecular function, GO:0047556)
- phtC (3,4-dihydroxyphthalate decarboxylase): enables, EXP PMID:7085570; enables, EXP PMID:11371533

Organism: Arthrobacter keyseri
